Relations of Homo sapiens NDUFB3 in MSigDB transcription factor motif sets, through Pathway Commons

NDUFB3 has its expression controlled by AR; ESRRA; PCBP1.